Organism: Mus musculus
Source: miEAA, GO Annotations indirect mature

microRNAs (11):
- mmu-let-7b-5p
- mmu-miR-129-5p
- mmu-miR-136-5p
- mmu-miR-298-5p
- mmu-miR-324-3p
- mmu-miR-3473c
- mmu-miR-450b-5p
- mmu-miR-466i-3p
- mmu-miR-511-3p
- mmu-miR-582-5p
- mmu-miR-669f-3p

microRNA set: regulation of nervous system process (GO:0031644)
